Organism: Candida dubliniensis CD36
Source: Gene Ontology annotations
Aspect: molecular function
Evidence codes: IEA electronic annotation

Genes annotated directly (1):
- HPT1: enables, IEA

GO term: guanine phosphoribosyltransferase activity
Catalysis of the reaction: GMP + diphosphate = guanine + 5-phospho-alpha-D-ribose 1-diphosphate.
Identifier: GO:0052657
Parent terms: is a purine phosphoribosyltransferase activity
